Organism: Mus musculus
Source: Mouse Genome Informatics, Mammalian Phenotype annotations of single-gene genotypes

Genes whose perturbation gives this phenotype (9):
- Asah1 (N-acylsphingosine amidohydrolase 1): Asah1<tm1.2Geno>/Asah1<tm1.2Geno> PMID:29908121
- Enpp1 (ectonucleotide pyrophosphatase/phosphodiesterase 1): Enpp1<m1Amgn>/Enpp1<m1Amgn> PMID:19419305; Enpp1<asj>/Enpp1<asj>
- Bmal1 (basic helix-loop-helix ARNT like 1): Bmal1<tm1Bra>/Bmal1<tm1Bra> PMID:15739187
- Fgf9 (fibroblast growth factor 9): Fgf9<tm1Zgwg>/Fgf9<tm1Zgwg> PMID:28169396
- Col1a2 (collagen, type I, alpha 2): Col1a2<oim>/Col1a2<oim> PMID:8446583
- Col9a1 (collagen, type IX, alpha 1): Col9a1<tm1Jae>/Col9a1<tm1Jae> PMID:8197187
- Pbx4 (pre B cell leukemia homeobox 4): Pbx4<em2Hncs>/Pbx4<em2Hncs> PMID:38230761
- Bpnt2 (3'(2'), 5'-bisphosphate nucleotidase 2): Bpnt2<Gt(KST245)Byg>/Bpnt2<Gt(KST245)Byg> PMID:18539921
- Col11a1 (collagen, type XI, alpha 1): Col11a1<cho>/Col11a1<+> PMID:13130470

Phenotype: abnormal knee joint morphology
any structural anomaly of the synovial hinge joint formed between the femur, tibia, and patella; it involves two articulations: the tibiofemoral joint, connecting the proximal tibia to the distal femur, and the patellofemoral joint, connecting the patella to the femur; the knee joint allows flexion and extension of the leg, as well as slight medial rotation in end extension, and lateral rotation when unlocking the knee
Identifier: MP:0030837
Parent terms: is a abnormal synovial joint morphology; is a abnormal hindlimb joint morphology; is a abnormal knee morphology
